Organism: Homo sapiens
Source: ChEA3 tissue library, innate immunity
Content: genes co-expressed with the factor in samples of this tissue

Co-expressed genes (300):
PCDHB14, ELAVL2, BCL11B, KIAA0408, MYT1L, SOX11, ST6GAL2, PPFIA2, SYT1, FZD3, RUNX1T1, RGMB, NRXN1, NAPB, PHF21B, ZIC1, RBFOX2, NOVA1, AUTS2, NREP, VANGL2, FAM171A1, DCX, PAK3, EBF2,
EBF3, ARK2C, CD24, POU3F3, ADCYAP1, IRX2, PFN2, KIF3A, CHL1, NCAN, MAP6, POU3F2, GRIA2, TCAF1, SCD5, FEZ1, EN1, NUDT11, TUBB2B, MAP2, RALGPS1, CTNNA2, NPAS3, RCOR2, SNAP91,
FNBP1L, CASK, GPM6B, NMNAT2, SCN3B, CXADR, MAPK10, KIF21A, APLP1, ROBO2, POU4F1, ELAPOR2, MORN4, SCHIP1, TMEM35A, CRMP1, CTNND2, DPYSL3, RP11-382A20.3, SEMA6A, GNG2, ABI2, MAP9, NSG2, NFIB,
DCLK2, FGF11, ST8SIA1, RBFOX1, MAGI1, ELAVL4, CADPS, NDRG4, CNTN1, GPM6A, CDH2, KCNQ2, NHLH2, MCF2L, GRIA4, FAT3, REEP1, NTM, SERTAD4, RCN2, PTPRD, LSM14A, NAP1L3, DDAH1, PNMA8A,
CACHD1, ATCAY, RFX4, DPP10, NOL4, KIF5A, SLC30A9, ZNF536, HTATSF1, CASTOR3P, CPLX2, DLG2, PRR36, HMGN1, FRRS1L, SOBP, PKIA, KIF5C, HSDL1, SGCB, RP3-403A15.5, ARHGAP21, SLC35F1, POU3F4, PAX3,
ST8SIA2, ZIC2, TUB, NFIA, RAB3C, TTC3, MN1, MTURN, STMN3, STOX2, ADGRB3, TMEFF1, B3GALNT1, TMEFF2, CACNA2D1, SOX9, ARFGEF3, DIRAS1, DZIP3, LMTK3, NOVA2, SORBS1, STMN2, DCLK1, WNT3,
RFTN2, CSRNP3, KIAA1549L, TMEM178B, KIF26B, SIX2, PNMA2, MEX3A, SOX1, ZNF608, ADCY1, ANK2, CASD1, DNER, ROBO1, NLGN4X, GRIN2B, SULT4A1, GOLGA2P10, BEX2, NEO1, ENO2, TSPAN6, FSTL5, TFAP2B,
KIAA1549, RAB6B, DZIP1, BEX1, EFNB3, GNAO1, DACH1, GPR161, PPP2R2B, LRRC7, AGAP1, KLHDC8A, USP22, GRIA3, NEUROD6, FIBIN, CACNG8, MAGEF1, NAP1L2, SLC17A6, MYH10, NCAM2, GRIA1, CDK5R1, MYEF2,
PGAP4, PAK5, INA, WNK3, CCDC184, SOX4, SLAIN1, SYT4, SYT13, DPYSL5, PEG3, DLG3, ASXL3, MBOAT2, ZIC4, ASTN1, ZNF711, PAM, DBN1, ARHGEF25, DIRAS3, SYT11, LRATD1, SHC3, NADK2,
SCN3A, EPB41L4B, SRGAP3, PCDH10, JPH4, TMEM132C, LRRN1, NYAP1, KLC1, GPC2, PDZRN3, FLRT3, KIF3C, TCEAL2, BNIP3, NR2F2, HABP4, IL17RD, SMARCA1, AKAP6, MAST1, SDK1, UNC5D, NUDT10, TRAM1L1,
PTN, NUDT3, LMX1B, PLPPR4, CPE, CBX1, PJA1, NRG3, CLIP3, PSD2, CRB2, RGS8, ADGRL3, WNK2, NLGN3, GPRASP1, SV2A, MAPT, ZNF423, CFDP1, DPYSL4, ATP1A3, SNAP25, MEGF10, MAP1B,
PGAP1, IGDCC4, KAZN, MMP24, SNCAIP, MID1, UNC13A, PHYHIPL, THSD7A, TSPAN5, PIP4K2B, PCDHB2, IRX1, SEPTIN3, TMSB15A, GDPD2, MAGI3, FMN2, WNT7A, ID4, TMTC4, CNTN4, MLLT11, RALYL, TRIM9

Transcription factor: MYT1 (myelin transcription factor 1)
